Organism: Sus scrofa
Source: Gene Ontology annotations
Aspect: biological process
Evidence codes: IBA biological aspect of ancestor; IEA electronic annotation

Genes annotated directly (2):
- ME3 (malic enzyme 3): involved in, IBA; IEA
- NRP1 (neuropilin 1): involved in, IEA

Further genes annotated to more specific terms (3):
LRP5, COL4A1, CYP1B1

GO term: retina vasculature morphogenesis in camera-type eye
The process in which the vasculature of the retina is generated and organized.
Identifier: GO:0061299
Synonyms: retinal vasculature morphogenesis
Parent terms: is a anatomical structure morphogenesis; part of retina vasculature development in camera-type eye
Child terms with annotated genes: retinal blood vessel morphogenesis (4)
